# N-acetylgalactosamine kinase activity

Organism: Xenopus tropicalis
Source: Gene Ontology annotations
Aspect: molecular function
Evidence codes: IEA electronic annotation

Catalysis of the reaction: ATP + N-acetyl-D-galactosamine = ADP + N-acetyl-alpha-D-galactosamine 1-phosphate.

Genes annotated directly (1):
- galk2 (galactokinase 2): enables, IEA

Identifier: GO:0033858
Parent terms: is a phosphotransferase activity, alcohol group as acceptor; is a carbohydrate kinase activity
